Organism: Mus musculus
Source: MSigDB 2026.2.Mm, Mammalian Phenotype Ontology

Members (8):
Calhm3 Gnat3 Plcb2 Pou2f3 Rgs21 Slc6a1 Tas2r105 Trpm5

Set: MP_ABNORMAL_BITTER_TASTE_SENSITIVITY
changes in the ability to perceive a particular flavor or suggestion of something bitter by the chemoreceptors of the gustatory system
Exact source: MP:0004210
